Set: SGK3 human kinase ARCHS4 coexpression
Species: Homo sapiens
Database: Enrichr library ARCHS4 Kinases Coexp
Set type: genes whose expression correlates most with the named gene across public RNA-seq samples
Resource: http://amp.pharm.mssm.edu/archs4

Genes (299):
YIPF4, FBXL20, EML6, P2RX5-TAX1BP3, PRXL2C, AC156455.2, ANKRD30B, RP11-749H20.3, FTO, TSPAN10, MCF2L2, RPS6KA5, ADGRD2, RP11-58E21.1, MDM4, RP11-617J18.1, SLC14A2, KIR3DX1, XKR9, SLC25A45, HYKK, AP4S1, ZNF556, KCNJ15, RP11-570L14.1,
SPRYD4, KLRD1, LYRM4, RAD51D, N4BP2L2, CEP43, ABCC9, PKD1L2, FRK, PDZD7, CCDC122, ADAMTSL3, ADAMTS4, MPV17L, RP11-809N15.3, RGPD5, LRMDA, CMB9-22P13.1, ZBTB25, PDE4C, ZBTB8B, ZNF774, SFXN2, CYSLTR1, FAM221A,
RILPL2, RP11-153M7.3, CNKSR3, CATSPERG, SLC25A16, PLA2G4C, PCDHB1, ZNF562, FBXO48, MAS1, POLN, SPINK9, CRPPA, RP11-484L7.2, SULT1B1, ZNF611, ZNF527, ZC3H12D, TMEM116, PTGR2, LHFPL5, CCDC30, KCNK6, POU5F2, ATP6V0D2,
AC073065.3, ORC4, CATSPER2, AC025335.1, BNIP3P28, SHISA9, PARP15, TCAF2, AKR1B15, ATP1A4, RP11-15G8.1, TBC1D8B, ZNF471, INTU, RP11-2I17.1, BCAS4, RP11-74M13.4, MYCBPAP, TCEANC2, ABCA9, FAM177A1, KB-1980E6.2, ZNF37A, ZNF969P, SCLY,
ETFBKMT, HNRNPA1P54, ZC3H11D, ZNF791, IZUMO2, ZNF70, CA5A, WTIP, CDKL5, GPR82, AC016712.1, DISP2, HTN1, P2RX7, SEPTIN14, ZNF283, C2orf92, ZNF793, TTC7B, AGO3, GALR1, ZNF347, MGC2752, C4orf36, MORN3,
ACOT11, AP006285.2, TMEM212, NPFFR1, EFCAB12, CDC42SE2, SLC52A1, ZBTB8A, KCNG4, KLHL33, ZDHHC24, NUGGC, YWHAQP5, C1orf167, SPIRE2, AC110926.4, RP11-231P20.6, CCDC144A, CTD-2206N4.4, CLN3, CSF2RA, ZNF383, SLC27A5, METTL21A, SLC35E3,
ZNF766, LRRC74B, AP005901.1, USHBP1, TMEM266, NAALADL2, ODF2L, FBXO15, ZNF264, CTD-2521M24.4, PGBD4, OPHN1, ZNF674, SENP7, SDCCAG8, DMAC2L, TMEM213, OR7D2, STK3, GRAMD4P3, LYPD5, MGAT4C, SLC35A3, TSLIG3C, PEX26,
POLR2J3, RP11-229P13.2, KCNE4, KIAA1328, PCDHA4, ZDHHC15, ZNF37BP, GSTO2, SLC30A2, MPLKIP, TRIM22, CLN5, GABPB2, TRIM73, ASB3, RASGRP3, CHRNA7, FAM228B, SFT2D2, CYP46A1, C2CD3, MOGAT3, CCDC125, CFAP92, ZNF835,
PABIR3, ORC6, USP8, NOS1, ZNF716, CFAP97D1, RP5-1000K24.2, ACKR2, TOGARAM2, P2RX4, ZKSCAN3, CYB5R4, MRLN, OR7E94P, CYB5R5, MRPS17P1, RP11-111M22.2, NEDD4, F2RL3, ASPA, KIF6, CA5B, HELB, SLFN12L, AP006285.1,
ZNF788P, SSTR2, HLA-DQA1, SLC36A2, ALG14, PDCD6IPP2, STPG1, FOXL2NB, EFCAB11, PCBD2, C5AR2, RP11-153I24.5, DOCK8-AS1, SAG, HERC2P8, WDPCP, SBSPON, ZNF506, OPA3, CTC-281F24.3, AMD1P4, PRKN, ZNF445, GEMIN6, WHAMMP3,
MYLK3, CATSPERB, HERC2P5, RPAP2, MR1, ZNF713, C2orf81, NKAP, KYNU, ZNF891, TMEM182, SPATA6L, MANSC1, SCIMP, FAM241A, PCDHGA6, RILPL1, LRTOMT, ZNF665, GK5, RP11-586D19.1, ZNF333, SLC9A4, CHST12, CFLAR,
PDE11A, ZNF26, ZNF844, OLA1P3, KPNA5, PRR19, TMEM192, HCAR1, INO80C, CRYBB2P1, ZBTB20, ZNF99, MTRFR, NEK5, ATP10B, TPH2, KCTD19, ORAI2, KCNV1, TLCD2, CFAP69, RP11-10O17.1, GTF2IRD2, LRRC57
